Organism: Mus musculus
Source: Gene Ontology annotations
Aspect: biological process
Evidence codes: IBA biological aspect of ancestor

Genes annotated directly (1):
- Tdrd3 (tudor domain containing 3): involved in, IBA

GO term: siRNA-mediated heterochromatin formation
The formation of heterochromatin into a heterochromatin domain by a process mediated by a small interfering siRNA.
Identifier: GO:0141194
Parent terms: is a regulatory ncRNA-mediated heterochromatin formation
